Organism: Rattus norvegicus
Source: Alliance of Genome Resources disease annotations
Evidence codes: IEA electronic annotation

Associated genes (1):
- Folr1: implicated via orthology, IEA based on FOLR1 (Hsa)

Disease: cerebral folate receptor alpha deficiency
A vitamin metabolic disorder that has material basis in mutations in the folate receptor 1 (FOLR1) gene coding for folate receptor alpha (FRalpha), is located in the brain and is characterized by progressive movement disturbance, psychomotor decline, and epilepsy.
Identifier: DOID:0050719
Synonyms: cerebral folate deficiency; CEREBRAL FOLATE TRANSPORT DEFICIENCY; FOLR1-RELATED CONDITION; NCFTD; neurodegeneration due to cerebral folate transport deficiency
Parent terms: is a vitamin metabolic disorder; is a autosomal recessive disease; is a neuroaxonal dystrophy
